Organism: Rattus norvegicus
Source: Rat Genome Database, Mammalian Phenotype annotations

Genes whose perturbation gives this phenotype (5):
- Dmd (dystrophin): PMID:25310701
- Ghsr (growth hormone secretagogue receptor): PMID:12045256
- Nppc (natriuretic peptide C): PMID:29566041
- Pclo (piccolo (presynaptic cytomatrix protein)): PMID:31074746
- Prkg2 (protein kinase cGMP-dependent 2): PMID:19149413

Phenotype: decreased body length
decreased measure of the head and trunk (head, thorax and abdomen) in the rostral-caudal direction
Identifier: MP:0001258
Synonyms: decreased length; reduced body length; reduced length; short trunk
Parent terms: is a abnormal body length; is a decreased body size
